Organism: Macaca mulatta
Source: Gene Ontology annotations
Aspect: molecular function
Evidence codes: IBA biological aspect of ancestor; IEA electronic annotation

Genes annotated directly (2):
- HSF1 (heat shock transcription factor 1): enables, IEA
- ZPR1 (ZPR1 zinc finger): enables, IBA

GO term: translation elongation factor binding
Binding to a translation elongation factor, any polypeptide factor involved in the peptide elongation in ribosome-mediated translation.
Identifier: GO:0061770
Parent terms: is a protein binding
